type 2 diabetes mellitus
Xenopus laevis, Alliance of Genome Resources disease annotations

A diabetes mellitus that is characterized by high blood sugar, insulin resistance, and relative lack of insulin.

Identifier: DOID:9352
Synonyms: adult-onset diabetes mellitus; diabetes mellitus, noninsulin-dependent, late-onset; Diabetes Mellitus, Type II; Diabetes mellitus with hyperinsulinemia; insulin-resistant diabetes mellitus; Ketosis-Resistant Diabetes Mellitus
Parent terms: is a diabetes mellitus
Child terms with annotated genes: lipoatrophic diabetes mellitus (2); diabetic angiopathy (186)
Evidence codes: IEA electronic annotation

Associated genes (446):
- abca1.L: implicated via orthology, IEA based on ABCA1 (Hsa)
- abca1.S: implicated via orthology, IEA based on ABCA1 (Hsa)
- ace.L: implicated via orthology, IEA based on ACE (Hsa)
- acp1.L: implicated via orthology, IEA based on ACP1 (Hsa)
- acp1.S: implicated via orthology, IEA based on ACP1 (Hsa)
- ada.2.S: marker via orthology, IEA based on ADA (Hsa)
- ada.L: marker via orthology, IEA based on ADA (Hsa)
- ada.S: marker via orthology, IEA based on ADA (Hsa)
- adam17.L: implicated via orthology, IEA based on ADAM17 (Hsa)
- adam17.S: implicated via orthology, IEA based on ADAM17 (Hsa)
- adipoq.L: marker via orthology, IEA based on ADIPOQ (Hsa)
- adipoq.S: marker via orthology, IEA based on ADIPOQ (Hsa)
- adipor2.L: implicated via orthology, IEA based on ADIPOR2 (Hsa)
- adipor2.S: implicated via orthology, IEA based on ADIPOR2 (Hsa)
- adm.L: marker via orthology, IEA based on ADM (Hsa)
- adm.S: marker via orthology, IEA based on ADM (Hsa)
- adra2a.L: implicated via orthology, IEA based on ADRA2A (Hsa)
- adra2a.S: implicated via orthology, IEA based on ADRA2A (Hsa)
- adra2b.L (adrenoceptor alpha 2B L homeolog): implicated via orthology, IEA based on ADRA2B (Hsa)
- adra2b.S: implicated via orthology, IEA based on ADRA2B (Hsa)
- adrb2.L (adrenoceptor beta 2 L homeolog): implicated via orthology, IEA based on ADRB2 (Hsa)
- adrb2.S: implicated via orthology, IEA based on ADRB2 (Hsa)
- agrp.L: implicated via orthology, IEA based on AGRP (Hsa)
- agrp.S: implicated via orthology, IEA based on AGRP (Hsa)
- agt.L: marker via orthology, IEA based on AGT (Hsa)
- agt.S: marker via orthology, IEA based on AGT (Hsa)
- ahi1.L (Abelson helper integration site 1 L homeolog): marker via orthology, IEA based on AHI1 (Hsa)
- ahsg.L: implicated via orthology, IEA based on AHSG (Hsa) | marker via orthology, IEA based on AHSG (Hsa)
- akr1b1.L: implicated via orthology, IEA based on AKR1B1 (Hsa)
- akr1b1.S: implicated via orthology, IEA based on AKR1B1 (Hsa)
- akt2.L: implicated via orthology, IEA based on AKT2 (Hsa)
- akt2.S (v-akt murine thymoma viral oncogene homolog 2 S homeolog): implicated via orthology, IEA based on AKT2 (Hsa)
- aldh2.L: implicated via orthology, IEA based on ALDH2 (Hsa)
- aldob.L: implicated via orthology, IEA based on ALDOB (Hsa)
- aldob.S (aldolase, fructose-bisphosphate B S homeolog): implicated via orthology, IEA based on ALDOB (Hsa)
- alms1.L: implicated via orthology, IEA based on ALMS1 (Hsa)
- alms1.S (ALMS1, centrosome and basal body associated protein S homeolog): implicated via orthology, IEA based on ALMS1 (Hsa)
- aoc3.L: marker via orthology, IEA based on AOC3 (Hsa)
- aoc3.S: marker via orthology, IEA based on AOC3 (Hsa)
- apln.L: marker via orthology, IEA based on APLN (Hsa)
- apln.S: marker via orthology, IEA based on APLN (Hsa)
- apoa1.L (apolipoprotein A-I L homeolog): marker via orthology, IEA based on APOA1 (Hsa)
- apoa1.S: marker via orthology, IEA based on APOA1 (Hsa)
- apoa5.L: implicated via orthology, IEA based on APOA5 (Hsa)
- apoa5.S: implicated via orthology, IEA based on APOA5 (Hsa)
- apob.L: marker via orthology, IEA based on APOB (Hsa)
- apob.S: marker via orthology, IEA based on APOB (Hsa)
- apoc1.L: marker via orthology, IEA based on APOC1 (Hsa)
- apoe.L: marker via orthology, IEA based on APOE (Hsa)
- apoe.S: marker via orthology, IEA based on APOE (Hsa)
- apom.L: implicated via orthology, IEA based on APOM (Hsa)
- aqp7.L: marker via orthology, IEA based on AQP7 (Hsa)
- aqp7.S: marker via orthology, IEA based on AQP7 (Hsa)
- arnt.L: marker via orthology, IEA based on ARNT (Hsa)
- arnt.S: marker via orthology, IEA based on ARNT (Hsa)
- asl.L: marker via orthology, IEA based on ASL (Hsa)
- axl.L: implicated via orthology, IEA based on AXL (Hsa)
- axl.S (AXL receptor tyrosine kinase S homeolog): implicated via orthology, IEA based on AXL (Hsa)
- b2m.L: marker via orthology, IEA based on B2M (Hsa)
- b2m.S (beta-2-microglobulin S homeolog): marker via orthology, IEA based on B2M (Hsa)
- bche.L: implicated via orthology, IEA based on BCHE (Hsa)
- bche.S: implicated via orthology, IEA based on BCHE (Hsa)
- bchel.L: implicated via orthology, IEA based on BCHE (Hsa)
- bchel.S: implicated via orthology, IEA based on BCHE (Hsa)
- bdnf.L: marker via orthology, IEA based on BDNF (Hsa)
- bdnf.S: marker via orthology, IEA based on BDNF (Hsa)
- bglap.S: marker via orthology, IEA based on BGLAP (Hsa)
- bmal2.L: implicated via orthology, IEA based on BMAL2 (Hsa)
- bmal2.S: implicated via orthology, IEA based on BMAL2 (Hsa)
- btc.L (betacellulin L homeolog): implicated via orthology, IEA based on BTC (Hsa)
- btc.S: implicated via orthology, IEA based on BTC (Hsa)
- cacna1d.L: implicated via orthology, IEA based on CACNA1D (Hsa) | marker via orthology, IEA based on CACNA1D (Hsa)
- cacna1d.S: implicated via orthology, IEA based on CACNA1D (Hsa) | marker via orthology, IEA based on CACNA1D (Hsa)
- cadm2.L: implicated via orthology, IEA based on CADM2 (Hsa)
- cadm2.S: implicated via orthology, IEA based on CADM2 (Hsa)
- capn10.L: implicated via orthology, IEA based on CAPN10 (Hsa)
- cartpt.L (CART prepropeptide L homeolog): marker via orthology, IEA based on CARTPT (Hsa)
- casp3.2.L: marker via orthology, IEA based on CASP3 (Hsa)
- casp3.2.S: marker via orthology, IEA based on CASP3 (Hsa)
- casp3.L: marker via orthology, IEA based on CASP3 (Hsa)
- casp9.S: implicated via orthology, IEA based on CASP9 (Hsa)
- casq1.L (calsequestrin 1 L homeolog): implicated via orthology, IEA based on CASQ1 (Hsa)
- casq1.S: implicated via orthology, IEA based on CASQ1 (Hsa)
- cat.2.L: marker via orthology, IEA based on CAT (Hsa)
- cat.2.S: marker via orthology, IEA based on CAT (Hsa)
- cat.3.L: marker via orthology, IEA based on CAT (Hsa)
- cat.3.S: marker via orthology, IEA based on CAT (Hsa)
- cat.L: marker via orthology, IEA based on CAT (Hsa)
- ccl5.L: marker via orthology, IEA based on CCL5 (Hsa)
- ccl5.S: marker via orthology, IEA based on CCL5 (Hsa)
- ccr2.L (chemokine (C-C motif) receptor 2 L homeolog): marker via orthology, IEA based on CCR2 (Hsa)
- ccr2.S (chemokine (C-C motif) receptor 2 S homeolog): marker via orthology, IEA based on CCR2 (Hsa)
- cd36.L: implicated via orthology, IEA based on CD36 (Hsa)
- cd36.S: implicated via orthology, IEA based on CD36 (Hsa)
- cd38.L: implicated via orthology, IEA based on CD38 (Hsa)
- cd40lg.L: marker via orthology, IEA based on CD40LG (Hsa)
- cd40lg.S: marker via orthology, IEA based on CD40LG (Hsa)
- cdk4.S (cyclin-dependent kinase 4 S homeolog): implicated via orthology, IEA based on CDK4 (Hsa)
- cdkal1.S: implicated via orthology, IEA based on CDKAL1 (Hsa)
- clps.S: implicated via orthology, IEA based on CLPS (Hsa)
- cnr1.L (cannabinoid receptor 1 (brain) L homeolog): implicated via orthology, IEA based on CNR1 (Hsa)
- cnr1.S: implicated via orthology, IEA based on CNR1 (Hsa)
- cp.L: marker via orthology, IEA based on CP (Hsa)
- cpb2.L: marker via orthology, IEA based on CPB2 (Hsa)
- cpb2.S: marker via orthology, IEA based on CPB2 (Hsa)
- cpe.L: implicated via orthology, IEA based on CPE (Hsa)
- cpe.S: implicated via orthology, IEA based on CPE (Hsa)
- crp.2.L: marker via orthology, IEA based on CRP (Hsa)
- crp.2.S: marker via orthology, IEA based on CRP (Hsa)
- crp.4.L: marker via orthology, IEA based on CRP (Hsa)
- crp.L: marker via orthology, IEA based on CRP (Hsa)
- ctsb.L: marker via orthology, IEA based on CTSB (Hsa)
- ctsb.S: marker via orthology, IEA based on CTSB (Hsa)
- ctsl.L: marker via orthology, IEA based on CTSL (Hsa)
- ctss.L: marker via orthology, IEA based on CTSS (Hsa)
- ctss.S: marker via orthology, IEA based on CTSS (Hsa)
- cxcl10.L (C-X-C motif chemokine ligand 10 L homeolog): marker via orthology, IEA based on CXCL10 (Hsa)
- cxcl10.S: marker via orthology, IEA based on CXCL10 (Hsa)
- cxcl12.L: marker via orthology, IEA based on CXCL12 (Hsa)
- cxcl12.S: marker via orthology, IEA based on CXCL12 (Hsa)
- cyb5r4.S: implicated via orthology, IEA based on CYB5R4 (Hsa)
- cyp1a1.L: implicated via orthology, IEA based on CYP1A1 (Hsa)
- cyp1a1.S (cytochrome P450 family 1 subfamily A member 1 S homeolog): implicated via orthology, IEA based on CYP1A1 (Hsa)
- cyp2k4.4.L: marker via orthology, IEA based on CYP2E1 (Hsa)
- dcn.L: marker via orthology, IEA based on DCN (Hsa)
- dcn.S: marker via orthology, IEA based on DCN (Hsa)
- dio2.L: implicated via orthology, IEA based on DIO2 (Hsa)
- dio2.S: implicated via orthology, IEA based on DIO2 (Hsa)
- dpp4.L: implicated via orthology, IEA based on DPP4 (Hsa)
- dpp4.S: implicated via orthology, IEA based on DPP4 (Hsa)
- drd2.L: implicated via orthology, IEA based on DRD2 (Hsa)
- drd2.S: implicated via orthology, IEA based on DRD2 (Hsa)
- edn1.L: marker via orthology, IEA based on EDN1 (Hsa)
- edn1.S: marker via orthology, IEA based on EDN1 (Hsa)
- enpp1.L: implicated via orthology, IEA based on ENPP1 (Hsa)
- epo.L: marker via orthology, IEA based on EPO (Hsa)
- epo.S: marker via orthology, IEA based on EPO (Hsa)
- esr1.L: implicated via orthology, IEA based on ESR1 (Hsa)
- esr1.S: implicated via orthology, IEA based on ESR1 (Hsa)
- esrra.L: implicated via orthology, IEA based on ESRRA (Hsa)
- esrra.S: implicated via orthology, IEA based on ESRRA (Hsa)
- ets1.L: marker via orthology, IEA based on ETS1 (Hsa)
- ets1.S: marker via orthology, IEA based on ETS1 (Hsa)
- f12.L: marker via orthology, IEA based on F12 (Hsa)
- f2.L: marker via orthology, IEA based on F2 (Hsa)
- f2.S: marker via orthology, IEA based on F2 (Hsa)
- f3.L (coagulation factor III (thromboplastin, tissue factor) L homeolog): marker via orthology, IEA based on F3 (Hsa)
- f3.S: marker via orthology, IEA based on F3 (Hsa)
- f7.S: implicated via orthology, IEA based on F7 (Hsa) | marker via orthology, IEA based on F7 (Hsa)
- f9.L: marker via orthology, IEA based on F9 (Hsa)
- f9.S: marker via orthology, IEA based on F9 (Hsa)
- fabp2.L: implicated via orthology, IEA based on FABP2 (Hsa)
- fabp2.S: implicated via orthology, IEA based on FABP2 (Hsa)
- fabp3.L: implicated via orthology, IEA based on FABP3 (Hsa)
- fabp3.S: implicated via orthology, IEA based on FABP3 (Hsa)
- faslg.L: implicated via orthology, IEA based on FASLG (Hsa)
- faslg.S: implicated via orthology, IEA based on FASLG (Hsa)
- fga.L: marker via orthology, IEA based on FGA (Hsa)
- fga.S: marker via orthology, IEA based on FGA (Hsa)
- fgb.L: marker via orthology, IEA based on FGB (Hsa)
- fgb.S: marker via orthology, IEA based on FGB (Hsa)
- fgf2.L: marker via orthology, IEA based on FGF2 (Hsa)
- fgf2.S: marker via orthology, IEA based on FGF2 (Hsa)
- fgg.L: marker via orthology, IEA based on FGG (Hsa)
- fgg.S: marker via orthology, IEA based on FGG (Hsa)
- foxa2.L: implicated via orthology, IEA based on FOXA2 (Hsa)
- foxa2.S: implicated via orthology, IEA based on FOXA2 (Hsa)
- foxc2.L (forkhead box C2 L homeolog): implicated via orthology, IEA based on FOXC2 (Hsa)
- foxc2.S: implicated via orthology, IEA based on FOXC2 (Hsa)
- frzb.L: marker via orthology, IEA based on FRZB (Hsa)
- frzb.S: marker via orthology, IEA based on FRZB (Hsa)
- fto.L: implicated via orthology, IEA based on FTO (Hsa)
- fxn.L (frataxin L homeolog): implicated via orthology, IEA based on FXN (Hsa)
- g6pc1.2.L: marker via orthology, IEA based on G6PC1 (Hsa)
- g6pc1.2.S: marker via orthology, IEA based on G6PC1 (Hsa)
- g6pc1.3.L: marker via orthology, IEA based on G6PC1 (Hsa)
- g6pc1.3.S: marker via orthology, IEA based on G6PC1 (Hsa)
- g6pc1.L: marker via orthology, IEA based on G6PC1 (Hsa)
- g6pc1.S: marker via orthology, IEA based on G6PC1 (Hsa)
- g6pd.L (glucose-6-phosphate dehydrogenase L homeolog): marker via orthology, IEA based on G6PD (Hsa)
- g6pd.S: marker via orthology, IEA based on G6PD (Hsa)
- gal.2.L: marker via orthology, IEA based on GAL (Hsa)
- gal.2.S: marker via orthology, IEA based on GAL (Hsa)
- gcgr.L (glucagon receptor L homeolog): implicated via orthology, IEA based on GCGR (Hsa)
- gch1.L: implicated via orthology, IEA based on GCH1 (Hsa)
- gch1.S: implicated via orthology, IEA based on GCH1 (Hsa)
- gck.L: implicated via orthology, IEA based on GCK (Hsa)
- gck.S: implicated via orthology, IEA based on GCK (Hsa)
- gckr.L: implicated via orthology, IEA based on GCKR (Hsa)
- gfpt1.S (glutamine--fructose-6-phosphate transaminase 1 S homeolog): marker via orthology, IEA based on GFPT1 (Hsa)
- gfpt2.L: implicated via orthology, IEA based on GFPT2 (Hsa)
- ggt1.L: marker via orthology, IEA based on GGT1 (Hsa)
- ggt1.S: marker via orthology, IEA based on GGT1 (Hsa)
- ghr.L: implicated via orthology, IEA based on GHR (Hsa)
- ghr.S: implicated via orthology, IEA based on GHR (Hsa)
- gip.L: implicated via orthology, IEA based on GIP (Hsa)
- gip.S: implicated via orthology, IEA based on GIP (Hsa)
- gipr.L: marker via orthology, IEA based on GIPR (Hsa)
- gipr.S (gastric inhibitory polypeptide receptor S homeolog): marker via orthology, IEA based on GIPR (Hsa)
- glo1.L: implicated via orthology, IEA based on GLO1 (Hsa)
- glo1.S: implicated via orthology, IEA based on GLO1 (Hsa)
- gnb3.L: implicated via orthology, IEA based on GNB3 (Hsa)
- gnb3.S: implicated via orthology, IEA based on GNB3 (Hsa)
- gpd2.L: implicated via orthology, IEA based on GPD2 (Hsa)
- gpd2.S: implicated via orthology, IEA based on GPD2 (Hsa)
- gpx3.L: implicated via orthology, IEA based on GPX3 (Hsa)
- gpx3.S: implicated via orthology, IEA based on GPX3 (Hsa)
- grb14.L: implicated via orthology, IEA based on GRB14 (Hsa)
- grb14.S: implicated via orthology, IEA based on GRB14 (Hsa)
- gstm1.S: implicated via orthology, IEA based on GSTM1 (Hsa)
- gstp1.L: implicated via orthology, IEA based on GSTP1 (Hsa)
- gstt1.L: implicated via orthology, IEA based on GSTT1 (Hsa)
- hif1a.L (hypoxia inducible factor 1 subunit alpha L homeolog): implicated via orthology, IEA based on HIF1A (Hsa) | marker via orthology, IEA based on HIF1A (Hsa)
- hif1a.S (hypoxia inducible factor 1 subunit alpha S homeolog): marker via orthology, IEA based on HIF1A (Hsa) | implicated via orthology, IEA based on HIF1A (Hsa)
- hk3.L: implicated via orthology, IEA based on HK2 (Hsa)
- hk3.S: implicated via orthology, IEA based on HK2 (Hsa)
- hmgcr.L: implicated via orthology, IEA based on HMGCR (Hsa)
- hmgcr.S: implicated via orthology, IEA based on HMGCR (Hsa)
- hmox1.L: implicated via orthology, IEA based on HMOX1 (Hsa)
- hmox1.S: implicated via orthology, IEA based on HMOX1 (Hsa)
- hnf1a.L: implicated via orthology, IEA based on HNF1A (Hsa)
- hnf1a.S: implicated via orthology, IEA based on HNF1A (Hsa)
- hnf1b.L: implicated via orthology, IEA based on HNF1B (Hsa)
- hnf1b.S (HNF1 homeobox B S homeolog): implicated via orthology, IEA based on HNF1B (Hsa)
- hnf4a.L: implicated via orthology, IEA based on HNF4A (Hsa)
- hnf4a.S: implicated via orthology, IEA based on HNF4A (Hsa)
- hsd11b1.L: implicated via orthology, IEA based on HSD11B1 (Hsa)
- hsd11b1.S: implicated via orthology, IEA based on HSD11B1 (Hsa)
- hsd11b2.L: marker via orthology, IEA based on HSD11B2 (Hsa)
- hspa4.L: marker via orthology, IEA based on HSPA4 (Hsa)
- hspa4.S (heat shock protein family A (Hsp70) member 4 S homeolog): marker via orthology, IEA based on HSPA4 (Hsa)
- ide.L: implicated via orthology, IEA based on IDE (Hsa)
- ide.S: implicated via orthology, IEA based on IDE (Hsa)
- ifng.L: implicated via orthology, IEA based on IFNG (Hsa)
- ifng.S: implicated via orthology, IEA based on IFNG (Hsa)
- igf1.L: implicated via orthology, IEA based on IGF1 (Hsa)
- igf1.S: implicated via orthology, IEA based on IGF1 (Hsa)
- igf1r.L: implicated via orthology, IEA based on IGF1R (Hsa)
- igf1r.S: implicated via orthology, IEA based on IGF1R (Hsa)
- igf2r.L: implicated via orthology, IEA based on IGF2R (Hsa)
- ikbkb.L (inhibitor of kappa light polypeptide gene enhancer in B-cells, kinase beta L homeolog): implicated via orthology, IEA based on IKBKB (Hsa)
- il10.L: marker via orthology, IEA based on IL10 (Hsa) | implicated via orthology, IEA based on IL10 (Hsa)
- il10.S: implicated via orthology, IEA based on IL10 (Hsa) | marker via orthology, IEA based on IL10 (Hsa)
- il1b.L: implicated via orthology, IEA based on IL1B (Hsa) | marker via orthology, IEA based on IL1B (Hsa)
- il1b.S: implicated via orthology, IEA based on IL1B (Hsa) | marker via orthology, IEA based on IL1B (Hsa)
- il6.L: implicated via orthology, IEA based on IL6 (Hsa)
- il6.S: implicated via orthology, IEA based on IL6 (Hsa)
- inppl1a.L: implicated via orthology, IEA based on INPPL1 (Hsa)
- ins.L: implicated via orthology, IEA based on INS (Hsa)
- ins.S: implicated via orthology, IEA based on INS (Hsa)
- insr.L (insulin receptor L homeolog): implicated via orthology, IEA based on INSR (Hsa)
- insr.S: implicated via orthology, IEA based on INSR (Hsa)
- irs1.L: implicated via orthology, IEA based on IRS1 (Hsa)
- irs1.S: implicated via orthology, IEA based on IRS1 (Hsa)
- irs2.L: implicated via orthology, IEA based on IRS2 (Hsa)
- isl1.L: implicated via orthology, IEA based on ISL1 (Hsa)
- isl1.S: implicated via orthology, IEA based on ISL1 (Hsa)
- itga2.L: implicated via orthology, IEA based on ITGA2 (Hsa)
- kcnj11.L: implicated via orthology, IEA based on KCNJ11 (Hsa)
- kcnj11.S (potassium inwardly rectifying channel subfamily J member 11 S homeolog): implicated via orthology, IEA based on KCNJ11 (Hsa)
- kcnj2.L: implicated via orthology, IEA based on KCNJ2 (Hsa)
- kcnj2.S: implicated via orthology, IEA based on KCNJ2 (Hsa)
- kcnq1.L: implicated via orthology, IEA based on KCNQ1 (Hsa)
- kcnq1.S: implicated via orthology, IEA based on KCNQ1 (Hsa)
- kdr.L: marker via orthology, IEA based on KDR (Hsa)
- kdr.S: marker via orthology, IEA based on KDR (Hsa)
- klf11.L: implicated via orthology, IEA based on KLF11 (Hsa)
- klf11.S (KLF transcription factor 11 S homeolog): implicated via orthology, IEA based on KLF11 (Hsa)
- lep.L: implicated via orthology, IEA based on LEP (Hsa)
- lep.S: implicated via orthology, IEA based on LEP (Hsa)
- lepr.L: implicated via orthology, IEA based on LEPR (Hsa)
- lepr.S: implicated via orthology, IEA based on LEPR (Hsa)
- lipc.L: implicated via orthology, IEA based on LIPC (Hsa)
- lipc.S: implicated via orthology, IEA based on LIPC (Hsa)
- lipe.L: marker via orthology, IEA based on LIPE (Hsa)
- lipe.S: marker via orthology, IEA based on LIPE (Hsa)
- lmna.L: implicated via orthology, IEA based on LMNA (Hsa)
- lmna.S: implicated via orthology, IEA based on LMNA (Hsa)
- lnpep.L: marker via orthology, IEA based on LNPEP (Hsa)
- lnpep.S: marker via orthology, IEA based on LNPEP (Hsa)
- lpl.L: implicated via orthology, IEA based on LPL (Hsa)
- lpl.S: implicated via orthology, IEA based on LPL (Hsa)
- lta.L: implicated via orthology, IEA based on LTA (Hsa)
- lta.S (lymphotoxin alpha S homeolog): implicated via orthology, IEA based on LTA (Hsa)
- mafa.L: marker via orthology, IEA based on MAFA (Hsa)
- mafa.S: marker via orthology, IEA based on MAFA (Hsa)
- mapk8.L: implicated via orthology, IEA based on MAPK8 (Hsa)
- mapk8.S: implicated via orthology, IEA based on MAPK8 (Hsa)
- mapk8ip1.L (mitogen-activated protein kinase 8 interacting protein 1 L homeolog): implicated via orthology, IEA based on MAPK8IP1 (Hsa)
- mapk8ip1.S: implicated via orthology, IEA based on MAPK8IP1 (Hsa)
- mfn2.L: marker via orthology, IEA based on MFN2 (Hsa)
- mfn2.S: marker via orthology, IEA based on MFN2 (Hsa)
- mmp1.L: marker via orthology, IEA based on MMP1 (Hsa)
- mmp1.S: marker via orthology, IEA based on MMP1 (Hsa)
- mmp2.S: marker via orthology, IEA based on MMP2 (Hsa)
- mmp9.2.L: marker via orthology, IEA based on MMP9 (Hsa)
- mmp9.2.S: marker via orthology, IEA based on MMP9 (Hsa)
- mmp9.S: marker via orthology, IEA based on MMP9 (Hsa)
- mthfr.L: implicated via orthology, IEA based on MTHFR (Hsa)
- mthfr.S: implicated via orthology, IEA based on MTHFR (Hsa)
- mtor.L: implicated via orthology, IEA based on MTOR (Hsa)
- nampt.L: marker via orthology, IEA based on NAMPT (Hsa)
- nampt.S: marker via orthology, IEA based on NAMPT (Hsa)
- neurod1.L: implicated via orthology, IEA based on NEUROD1 (Hsa)
- neurod1.S: implicated via orthology, IEA based on NEUROD1 (Hsa)
- neurog3.L: implicated via orthology, IEA based on NEUROG3 (Hsa)
- neurog3.S: implicated via orthology, IEA based on NEUROG3 (Hsa)
- nos2.L: implicated via orthology, IEA based on NOS2 (Hsa)
- nos2.S: implicated via orthology, IEA based on NOS2 (Hsa)
- nppb.L: marker via orthology, IEA based on NPPB (Hsa)
- nppb.S: marker via orthology, IEA based on NPPB (Hsa)
- npy.L: implicated via orthology, IEA based on NPY (Hsa)
- npy.S: implicated via orthology, IEA based on NPY (Hsa)
- nr0b2.L: implicated via orthology, IEA based on NR0B2 (Hsa)
- nr0b2.S: implicated via orthology, IEA based on NR0B2 (Hsa)
- nr1h2.L: implicated via orthology, IEA based on NR1H2 (Hsa)
- nr1h2.S: implicated via orthology, IEA based on NR1H2 (Hsa)
- nucb2.L: marker via orthology, IEA based on NUCB2 (Hsa)
- nucb2.S: marker via orthology, IEA based on NUCB2 (Hsa)
- ogg1.L (8-oxoguanine DNA glycosylase L homeolog): marker via orthology, IEA based on OGG1 (Hsa)
- p2ry12.L: implicated via orthology, IEA based on P2RY12 (Hsa)
- p2ry12.S: implicated via orthology, IEA based on P2RY12 (Hsa)
- pappa.L (pappalysin 1 L homeolog): marker via orthology, IEA based on PAPPA (Hsa)
- pappa.S: marker via orthology, IEA based on PAPPA (Hsa)
- parl.L (presenilin associated, rhomboid-like L homeolog): marker via orthology, IEA based on PARL (Hsa) | implicated via orthology, IEA based on PARL (Hsa)
- parp1.L: marker via orthology, IEA based on PARP1 (Hsa)
- pck1.L: implicated via orthology, IEA based on PCK1 (Hsa)
- pck1.S: implicated via orthology, IEA based on PCK1 (Hsa)
- pcsk1.L: implicated via orthology, IEA based on PCSK1 (Hsa)
- pcsk1.S: implicated via orthology, IEA based on PCSK1 (Hsa)
- pcsk2.L (proprotein convertase subtilisin/kexin type 2 L homeolog): implicated via orthology, IEA based on PCSK2 (Hsa)
- pcsk2.S: implicated via orthology, IEA based on PCSK2 (Hsa)
- pdx1.L: implicated via orthology, IEA based on PDX1 (Hsa)
- pdx1.S: implicated via orthology, IEA based on PDX1 (Hsa)
- pik3c2a.L: marker via orthology, IEA based on PIK3C2A (Hsa)
- pik3c2a.S: marker via orthology, IEA based on PIK3C2A (Hsa)
- pik3cb.L: marker via orthology, IEA based on PIK3CB (Hsa)
- pik3cb.S: marker via orthology, IEA based on PIK3CB (Hsa)
- pik3r1.L: implicated via orthology, IEA based on PIK3R1 (Hsa)
- pik3r1.S (phosphoinositide-3-kinase regulatory subunit 1 S homeolog): implicated via orthology, IEA based on PIK3R1 (Hsa)
- pklr.L: implicated via orthology, IEA based on PKLR (Hsa)
- pklr.S: implicated via orthology, IEA based on PKLR (Hsa)
- pla2g7.L: implicated via orthology, IEA based on PLA2G7 (Hsa)
- plat.L: implicated via orthology, IEA based on PLAT (Hsa)
- pnpla3.L: implicated via orthology, IEA based on PNPLA3 (Hsa)
- pnpla3.S: implicated via orthology, IEA based on PNPLA3 (Hsa)
- pon2.L (paraoxonase 2 L homeolog): implicated via orthology, IEA based on PON2 (Hsa)
- pon2.S: implicated via orthology, IEA based on PON2 (Hsa)
- ppard.S: implicated via orthology, IEA based on PPARD (Hsa)
- ppargc1a.L: marker via orthology, IEA based on PPARGC1A (Hsa) | implicated via orthology, IEA based on PPARGC1A (Hsa)
- ppargc1a.S: implicated via orthology, IEA based on PPARGC1A (Hsa) | marker via orthology, IEA based on PPARGC1A (Hsa)
- ppargc1b.L: implicated via orthology, IEA based on PPARGC1B (Hsa)
- ppargc1b.S: implicated via orthology, IEA based on PPARGC1B (Hsa)
- ppp1r3a.L: implicated via orthology, IEA based on PPP1R3A (Hsa)
- ppp1r3a.S: implicated via orthology, IEA based on PPP1R3A (Hsa)
- prkaa2.L: implicated via orthology, IEA based on PRKAA2 (Hsa)
- prkaa2.S: implicated via orthology, IEA based on PRKAA2 (Hsa)
- ptgis.L: marker via orthology, IEA based on PTGIS (Hsa)
- ptpn1.L: implicated via orthology, IEA based on PTPN1 (Hsa)
- ptpn1.S (protein tyrosine phosphatase non-receptor type 1 S homeolog): implicated via orthology, IEA based on PTPN1 (Hsa)
- rbfox2.L: marker via orthology, IEA based on RBFOX2 (Hsa)
- rbfox2.S: marker via orthology, IEA based on RBFOX2 (Hsa)
- rbp4.L: marker via orthology, IEA based on RBP4 (Hsa) | implicated via orthology, IEA based on RBP4 (Hsa)
- rbp4.S: marker via orthology, IEA based on RBP4 (Hsa) | implicated via orthology, IEA based on RBP4 (Hsa)
- rrad.L: implicated via orthology, IEA based on RRAD (Hsa)
- rrad.S: implicated via orthology, IEA based on RRAD (Hsa)
- sdc2.L: marker via orthology, IEA based on SDC2 (Hsa)
- sdc2.S (syndecan 2 S homeolog): marker via orthology, IEA based on SDC2 (Hsa)
- sell.L: implicated via orthology, IEA based on SELL (Hsa)
- sell.S: implicated via orthology, IEA based on SELL (Hsa)
- selp.L: marker via orthology, IEA based on SELP (Hsa)
- selp.S: marker via orthology, IEA based on SELP (Hsa)
- serpinc1.L: marker via orthology, IEA based on SERPINC1 (Hsa)
- serpinc1.S: marker via orthology, IEA based on SERPINC1 (Hsa)
- serpine1.L: implicated via orthology, IEA based on SERPINE1 (Hsa)
- serpine1.S: implicated via orthology, IEA based on SERPINE1 (Hsa)
- serpinf1.L: implicated via orthology, IEA based on SERPINF1 (Hsa)
- sgcg.L: implicated via orthology, IEA based on SGCG (Hsa)
- sgcg.S: implicated via orthology, IEA based on SGCG (Hsa)
- sirt3.2.L (sirtuin (silent mating type information regulation 2 homolog) 3, gene 2 L homeolog): marker via orthology, IEA based on SIRT3 (Hsa)
- sirt3.S: marker via orthology, IEA based on SIRT3 (Hsa)
- slc2a1.L: implicated via orthology, IEA based on SLC2A1 (Hsa)
- slc2a1.S: implicated via orthology, IEA based on SLC2A1 (Hsa)
- slc2a2.L: implicated via orthology, IEA based on SLC2A2 (Hsa)
- slc2a2.S: implicated via orthology, IEA based on SLC2A2 (Hsa)
- slc2a3.L: marker via orthology, IEA based on SLC2A3 (Hsa)
- slc30a8.L: implicated via orthology, IEA based on SLC30A8 (Hsa)
- slc30a8.S: implicated via orthology, IEA based on SLC30A8 (Hsa)
- socs3.L: marker via orthology, IEA based on SOCS3 (Hsa)
- socs3.S (suppressor of cytokine signaling 3 S homeolog): marker via orthology, IEA based on SOCS3 (Hsa)
- socs3l.L: marker via orthology, IEA based on SOCS3 (Hsa)
- socs3l.S: marker via orthology, IEA based on SOCS3 (Hsa)
- sod1.L: marker via orthology, IEA based on SOD1 (Hsa)
- sod1.S: marker via orthology, IEA based on SOD1 (Hsa)
- sod2.L: implicated via orthology, IEA based on SOD2 (Hsa)
- sod2.S: implicated via orthology, IEA based on SOD2 (Hsa)
- sod3.L: implicated via orthology, IEA based on SOD3 (Hsa)
- sod3.S (superoxide dismutase 3 S homeolog): implicated via orthology, IEA based on SOD3 (Hsa)
- sorbs1.L: implicated via orthology, IEA based on SORBS1 (Hsa)
- sorbs1.S: implicated via orthology, IEA based on SORBS1 (Hsa)
- sphk1.L: implicated via orthology, IEA based on SPHK1 (Hsa)
- src.L: implicated via orthology, IEA based on SRC (Hsa)
- src.S (SRC proto-oncogene, non-receptor tyrosine kinase S homeolog): implicated via orthology, IEA based on SRC (Hsa)
- srebf1.L: implicated via orthology, IEA based on SREBF1 (Hsa)
- srebf1.S: implicated via orthology, IEA based on SREBF1 (Hsa)
- srebf2.L: implicated via orthology, IEA based on SREBF2 (Hsa)
- srebf2.S: implicated via orthology, IEA based on SREBF2 (Hsa)
- stat3.L: implicated via orthology, IEA based on STAT3 (Hsa)
- stx1a.L: marker via orthology, IEA based on STX1A (Hsa)
- stx1a.S (syntaxin 1A S homeolog): marker via orthology, IEA based on STX1A (Hsa)
- syt4.L: marker via orthology, IEA based on SYT4 (Hsa)
- syt4.S: marker via orthology, IEA based on SYT4 (Hsa)
- syt7.L: marker via orthology, IEA based on SYT7 (Hsa)
- syt7.S: marker via orthology, IEA based on SYT7 (Hsa)
- tbc1d4.L: implicated via orthology, IEA based on TBC1D4 (Hsa)
- tbc1d4.S: implicated via orthology, IEA based on TBC1D4 (Hsa)
- tcf7l2.L: implicated via orthology, IEA based on TCF7L2 (Hsa)
- tcf7l2.S: implicated via orthology, IEA based on TCF7L2 (Hsa)
- tgfb1.L: marker via orthology, IEA based on TGFB1 (Hsa)
- tgfb1.S: marker via orthology, IEA based on TGFB1 (Hsa)
- timp3.L: marker via orthology, IEA based on TIMP3 (Hsa)
- timp3.S: marker via orthology, IEA based on TIMP3 (Hsa)
- tnf.L: marker via orthology, IEA based on TNF (Hsa)
- tnf.S: marker via orthology, IEA based on TNF (Hsa)
- tnfrsf11b.L: marker via orthology, IEA based on TNFRSF11B (Hsa)
- tnfrsf11b.S: marker via orthology, IEA based on TNFRSF11B (Hsa)
- ube2e2.L: implicated via orthology, IEA based on UBE2E2 (Hsa)
- ube2e2.S: implicated via orthology, IEA based on UBE2E2 (Hsa)
- ucp1.L: implicated via orthology, IEA based on UCP1 (Hsa)
- ucp1.S: implicated via orthology, IEA based on UCP1 (Hsa)
- ucp2.L (uncoupling protein 2 (mitochondrial, proton carrier) L homeolog): implicated via orthology, IEA based on UCP2 (Hsa)
- ucp2.S: implicated via orthology, IEA based on UCP2 (Hsa)
- ucp3.L: implicated via orthology, IEA based on UCP3 (Hsa)
- uts2.L: marker via orthology, IEA based on UTS2 (Hsa) | implicated via orthology, IEA based on UTS2 (Hsa)
- uts2.S: marker via orthology, IEA based on UTS2 (Hsa) | implicated via orthology, IEA based on UTS2 (Hsa)
- vcam1.L (vascular cell adhesion molecule 1 L homeolog): marker via orthology, IEA based on VCAM1 (Hsa)
- vcam1.S: marker via orthology, IEA based on VCAM1 (Hsa)
- vegfa.L: marker via orthology, IEA based on VEGFA (Hsa)
- vegfa.S: marker via orthology, IEA based on VEGFA (Hsa)
- vps26a.L: implicated via orthology, IEA based on VPS26A (Hsa)
- vps26a.S: implicated via orthology, IEA based on VPS26A (Hsa)
- vwf.L: marker via orthology, IEA based on VWF (Hsa)
- wfs1.L: implicated via orthology, IEA based on WFS1 (Hsa)
- wfs1.S: implicated via orthology, IEA based on WFS1 (Hsa)
- xrcc1.L: implicated via orthology, IEA based on XRCC1 (Hsa)
- xrcc1.S: implicated via orthology, IEA based on XRCC1 (Hsa)

Further genes annotated to more specific terms (81):
a2m.S ace2.L ace2.S angpt1.L angpt1.S apoa4.L apoa4.S bcor.L bcor.S cald1.L cald1.S calu.L calu.S ccn1.L ccn1.S cd28.L cd28.S cfb.L cfb.S cfh.L cfh.S clu.L col5a2.L col5a2.S col6a3.L
col6a3.S coro1c.L coro1c.S dll4.L dll4.S egfr.L egfr.S eng.L eng.S enpp2.L enpp2.S f13a1.L f13a1.S fas.S flt1.L flt1.S gc.S gh1.L gh1.S gpx1.L gpx1.S gsr.L hgf.L hgf.S igfbp1.L
igfbp1.S il18.L il18.S il6r.L il6r.S itgb3.L kdm1a.L kdm1a.S map3k8.L map3k8.S mmp14.L mmp14.S mysm1.L ngf.L ngf.S nos3.L nppa.L nppa.S nutf2.L pdgfb.L pdgfb.S sgf29.L sgf29.S slit2.L slit2.S
srsf6.L srsf6.S timm44.S vdr.L vdr.S vtn.L
